GO term: regulation of mitochondrial mRNA stability
Species: Canis lupus familiaris
Database: Gene Ontology annotations
Description: Any process that modulates the propensity of mitochondrial mRNA molecules to degradation. Includes processes that both stabilize and destabilize mitochondrial mRNAs.
Identifier: GO:0044528
Parent terms: is a regulation of mRNA stability
Aspect: biological process
Evidence codes: IBA biological aspect of ancestor; IEA electronic annotation

Genes annotated directly (3):
- PDE12 (phosphodiesterase 12): involved in, IEA
- FASTK (Fas activated serine/threonine kinase): involved in, IEA
- FASTKD5 (FAST kinase domains 5): involved in, IEA

Genes annotated directly: involved in, IEA; IBA (4):
- FASTKD1 (FAST kinase domains 1)
- FASTKD2 (FAST kinase domains 2)
- FASTKD3 (FAST kinase domains 3)
- FASTKD4 (FASTK mitochondrial RNA regulator 4)
